# plastid organization

Organism: Arabidopsis thaliana
Source: Gene Ontology annotations
Aspect: biological process
Evidence codes: IBA biological aspect of ancestor; IEA electronic annotation; IMP mutant phenotype

A process that is carried out at the cellular level which results in the assembly, arrangement of constituent parts, or disassembly of a plastid.

Genes annotated directly (14):
- TOC75-IV (Outer membrane OMP85 family protein): involved in, IEA
- TRX z (Thioredoxin z): acts upstream of or within, IMP PMID:20133584 | involved in, IBA
- TOC75-III (translocon at the outer envelope membrane of chloroplasts 75-III): involved in, IEA
- IM (Alternative oxidase family protein): acts upstream of or within, IMP PMID:11553735
- ARC3 (GTP binding protein): acts upstream of or within, IMP PMID:12232072
- MORF2: acts upstream of or within, IMP PMID:12678554
- ABI3 (AP2/B3-like transcriptional factor family protein): acts upstream of or within, IMP PMID:10634906
- NOA1 (P-loop containing nucleoside triphosphate hydrolases superfamily protein): acts upstream of or within, IMP PMID:18469163
- AT1G31410 (putrescine-binding periplasmic protein-like protein): acts upstream of or within, IMP PMID:23935517
- SPD1 (P-loop containing nucleoside triphosphate hydrolases superfamily protein): involved in, IMP PMID:21045120
- HCF109 (high chlorophyll fluorescent 109): acts upstream of or within, IMP PMID:8768377
- PDE338 (Nucleic acid-binding proteins superfamily): acts upstream of or within, IMP PMID:27462450
- HCF107 (high chlorophyll fluorescent 107): acts upstream of or within, IMP PMID:11549768
- HCF136 (photosystem II stability/assembly factor, chloroplast (HCF136)): acts upstream of or within, IMP PMID:9736608

Further genes annotated to more specific terms (300):
CJD1, AT5G23930, KCO6, MINE1, PTAC7, NPQ4, AT1G62490, AT1G56380, KAC2, AT2G34620, AT4G19650, AT2G38370, PMI1, AT5G19540, OEP80, AT4G28740, VAR3, ERS, AT5G09315, pde191, WEB1, GLK2, emb2458, CLP2, PAC,
AT1G04770, PDV2, DG1, MURE, KEA3, CLPP4, GRV2, PMI2, CSP41A, SCO3, SKL1, ABCI11, RRF, AT3G44160, AT5G13770, ARASP, SVR7, PP2A-2, EMB3113, MAPKKK14, AT3G18680, AT2G43090, PSY1, PSRP4, AT5G64950,
SPA1, DAL1, ADT2, AT5G45113, SMZ, CRTISO, EDA3, PLSP1, CLPR1, RNEE/G, YLMG1-2, APO1, CPT, AT5G48470, AT2G16800, PHR2, AT1G64500, RAP2.6, MSL2, CLPP6, AT3G46950, SULA, MIZ1, MRL7, GNC,
PGK1, AT1G45230, AT3G56290, AT3G61320, emb2746, PHOT2, PSB29, KEA2, AT4G01150, SHOT1, AT2G20920, AT5G08050, PTAC15, APO2, PSRP3/1, CRB, EGY1, KAC1, emb1273, AT3G29185, AT1G79600, AT3G18420, RPT2, AT4G34090, ACDO1,
CAS1, CRL, ABCI10, AT3G13190, FTSZ2-2, MCD1, RPL24, AT1G58070, STY17, GDC1, CEST, AT1G70200, AT1G61960, AT2G25625, AT5G55860, AT3G46630, emb1138, SCO2, DEG2, SCY2, AT5G58784, TPP, POLGAMMA1, AT3G58830, PGP1,
SYP41, cPT5, YLMG1-1, FTSZ1-1, HSP93-III, AT5G42310, PGR3, COR15A, AT5G42880, AT4G13200, cPT6, STY46, GPRI1, emb1688, SAMC1, AT3G46610, CDT1A, FtsHi1, MIND, HSP21, PSI-P, AT1G27695, RUP2, FLN1, AT1G79220,
AT2G31690, LCD1, CLPB3, LZF1, KEA1, PTAC6, AT2G24060, TIM, AT2G04540, SIGE, AT5G03900, NFU2, AT5G67385, RABE1b, AT5G40270, AT1G62085, PSRP3/2, AT5G06811, ABCB25, AT1G21150, emb1211, STY8, AT5G53080, PTAC5, AT5G10900,
ALB3, AT3G24506, AT5G55580, AT5G20610, GP ALPHA 1, AT1G56190, ATAB2, PDE149, AT4G33390, AT3G22690, CDF1, QQT1, AT5G62440, PBCP, PMI15, MDH, EMB3123, AT2G26840, PTAC4, AT4G37920, FZL, EMB269, AT3G49970, POLGAMMA2, AT4G17210,
AT2G25870, AT2G40480, AT5G06810, AT1G61990, cPT4, AT5G60335, AT1G61980, CPN60A, FIB4, AT5G39980, PrfB3, COL2, CLC-E, PARC6, ABCI7, PSRP5, SCO1, SCY1, AT3G51720, SIG2, ASE2, EMB2730, YLMG2, APG3, AT4G35080,
CDT1B, MDA1, AT3G48620, JAC1, ECB2, AT2G17240, EMB3103, DJ1C, RPS17, AT2G16365, Plsp2A, EMB1303, CRD1, CHUP1, RPL21C, RSY3, EMB3114, EMB93, AT5G07900, TIC40, FTSZ2-1, SVR1, SYP43, AT3G23020, AT5G61670,
AT1G74120, AT3G56270, PUB4, SGR2, AT1G45545, NSI, SYP42, AT2G23400, CPFTSY, CLPC1, TIC110, FLN2, AT2G31040, KASI, PDV1, BPG2, VAM3, TOC75-I, AT1G61970, LrgB, AGL23, emb2737, AT1G28530, PKT3, NAP7,
EMB2279, MSL3, MGT10, AGY1, CGA1, APG2, PHOT1, LSU2, PTAC14, FKF1, AT1G62010, AT3G18870, VAR2, PHS1, SRS, ARC5, HAI1, AT1G12150, MRL7-L, AT2G36810, ALB4, AT1G44000, AT3G53890, ARC6, MGD1

Identifier: GO:0009657
Synonyms: plastid organisation
Parent terms: is a organelle organization
Child terms with annotated genes: chloroplast organization (239); amyloplast organization (4); etioplast organization (3); plastid membrane organization (59); glyoxysome organization (1); plastid translation (21); plastid DNA metabolic process (2)
